Organism: Candida albicans SC5314
Source: Gene Ontology annotations
Aspect: molecular function
Evidence codes: IBA biological aspect of ancestor; IEA electronic annotation

Genes annotated directly (2):
- GPA2 (guanine nucleotide-binding protein subunit alpha): enables, IEA; IBA
- CAG1 (guanine nucleotide-binding protein subunit alpha): enables, IEA; IBA

GO term: G-protein beta/gamma-subunit complex binding
Binding to a complex of G-protein beta/gamma subunits.
Identifier: GO:0031683
Parent terms: is a protein-containing complex binding
